Set: 17471573-Table2
Species: Homo sapiens
Database: Harmonizome dataset GeneSigDB Published Gene Signatures
Study: PMID:17471573
Link: http://genesigdb.org/genesigdb/signaturedetail.jsp?signatureId=17471573-Table2
Set type: PubMedID
Association: gene-PubMedID associations by PubMedID of publication reporting gene signature
Measurement: association by data aggregation

Genes (88):
COL6A2, ITGA8, KIT, ADGRA2, IGF1, ITGA9, PDGFRL, PRKDC, PARVA, SCARB1, TGFBR3, CORT, EDN3, BRCA2, MBD4, FN1, NUDT1, CKS2, EXO1, MCM3, DCHS1, PTPRM, LAMB1, PGM5, FZD6,
MCM5, GHR, MRGPRF, TIMP2, RAD54L, AR, SSPN, CDC7, ESR1, MCM6, NETO2, A2M, GAS6, DDR2, TIMP3, CAV1, IL1R2, FEZ1, FGFR1, DST, DKK3, PAQR4, RAD54B, SLIT2, TMPRSS4,
ITGB3BP, PGRMC2, MCM7, CXADR, AXL, BLM, BCL2L11, FZD7, DCLRE1B, NR2F2, SGCE, CD99, FZD4, MCM8, ITGA7, MCM2, PTN, CD34, EFNB2, PPARG, CAPN3, EDNRB, MCM4, CDC6, CASP8AP2,
BCL2L10, APOE, SSX2IP, EDNRA, ADGRL3, EPDR1, RAD21, CKS1B, NR3C2, GPR143, TROAP, CHEK1, FANCL
